Organism: Rattus norvegicus
Source: miRDB v6.0
Method: targets predicted by MirTarget, scored from 50 to 100; a score above 80 is most likely real

Predicted targets, score 80 to 90 (65):
Ahnak Caskin1 Cav2 Cblb Cd226 Cdc40 Cept1 Clca5 Clcf1 Clns1a Col16a1 Ddx3 Dnajb9 Dnajc19 Dok7 Eif4ebp2 Elk4 Epyc Fat2 Fst Fyttd1 Gars1 Gpr150 Gpr22 Gstcd
Hbegf Hipk1 Igf2r Mab21l2 Mael Map3k3 Mitd1 Mpzl2 Nrxn2 Paip2 Pdcd10 Pdcd6ip Plcl1 Plin1 Ppp3r2 Prrx1 Ptprz1 Qrfprl Rab21 Rb1cc1 Rft1 Rgs20 Sh3bp1 Skp1 Snapin
Strbp Sult1d1 Sumo2 Tenm4 Tfpi Tmem135 Tmem243 Trappc8 Ube2v2 Usf2 Wnk1 Zfand6 Zfp111 Zfp207 Zfp287

Predicted targets, score 90 to 100 (34):
- Zdhhc17 (zDHHC palmitoyltransferase 17)
- Pdzd7 (PDZ domain containing 7)
- Pibf1 (progesterone immunomodulatory binding factor 1)
- Ptx3 (pentraxin 3)
- C1qtnf7 (C1q and TNF related 7)
- Fam20c (FAM20C, golgi associated secretory pathway kinase)
- Ccdc112 (coiled-coil domain containing 112)
- Abi1 (abl-interactor 1)
- Cds1 (CDP-diacylglycerol synthase 1)
- Smarcad1 (SNF2 related chromatin remodeling ATPase with DExD box 1)
- Lrfn5 (leucine rich repeat and fibronectin type III domain containing 5)
- Syndig1 (synapse differentiation inducing 1)
- Ints6 (integrator complex subunit 6)
- Idh3a (isocitrate dehydrogenase (NAD(+)) 3 catalytic subunit alpha)
- Akirin2 (akirin 2)
- Arx (aristaless related homeobox)
- Spock3 (SPARC/osteonectin, cwcv and kazal like domains proteoglycan 3)
- Pom121 (POM121 transmembrane nucleoporin)
- Ddx39b (DExD-box helicase 39B)
- Unc5c (unc-5 netrin receptor C)
- Rtf1 (Rtf1, Paf1/RNA polymerase II complex component, homolog (S. cerevisiae))
- Dusp7 (dual specificity phosphatase 7)
- Plppr4 (phospholipid phosphatase related 4)
- Tmem100 (transmembrane protein 100)
- Sp1 (Sp1 transcription factor)
- Kdm6b (lysine demethylase 6B)
- Shroom2 (shroom family member 2)
- Arl6ip6 (ARF like GTPase 6 interacting protein 6)
- Zc3h10 (zinc finger CCCH type containing 10)
- Agpat3 (1-acylglycerol-3-phosphate O-acyltransferase 3)
- Efhd1 (EF-hand domain family, member D1)
- Pros1 (protein S)
- Coxfa4l2 (cytochrome c oxidase hypoxia associated subunit FA4L2)
- Marchf6 (membrane associated ring-CH-type finger 6)

microRNA: rno-miR-544-5p
